Organism: Arabidopsis thaliana
Source: Gene Ontology annotations
Aspect: molecular function
Evidence codes: IEA electronic annotation

Genes annotated directly (2):
- CYP79F1 (cytochrome p450 79f1): enables, IEA
- CYP79F2 (cytochrome P450, family 79, subfamily F, polypeptide 2): enables, IEA

GO term: homomethionine N-monooxygenase activity
Catalysis of the reaction: an L-polyhomomethionine + 2 O2 + 2 reduced [NADPH--hemoprotein reductase] = an (E)-omega-(methylsulfanyl)-alkanal oxime + CO2 + 2 H(+) + 3 H2O + 2 oxidized [NADPH--hemoprotein reductase].
Identifier: GO:0120526
Parent terms: is a oxidoreductase activity, acting on paired donors, with incorporation or reduction of molecular oxygen, reduced flavin or flavoprotein as one donor, and incorporation of one atom of oxygen
